Gene list: free
Species: Homo sapiens
Database: Harmonizome dataset GeneRIF Biological Term Annotations
Set type: biological term
Association: gene-biological term associations from literature-supported statements describing functions of genes
Measurement: association by literature curation

Genes (541):
A1BG ABCA1 ABCB1 ABCC1 ABCG1 ACAT1 ACHE ACKR3 ACOT4 ACOT8 ACTR2 ACTR3 ADAMTS13 ADH1B ADIPOQ ADM ADRB2 AGO2 AGT AHSG AHSP AIRE AKT1 ALAS1 ALB
ALDH2 ALDH3A1 ALK ALOX15 AMBP AMH ANGPT2 ANGPTL3 ANGPTL4 APC APOA1 APOA5 APOB APOBEC3G APOC3 APOE APP AQP1 AR AS3MT ATM ATOX1 ATP1A1 ATP2A2 ATP5F1A
AZGP1 B2M BACE1 BCHE BCL2 BEST4 BGLAP BID BIRC5 BLM BPTF BRAF BRCA1 BST1 C1QBP C3 C4B C5 CA2 CACNA1H CALM1 CAPN1 CAPN10 CAT CAV1
CAVIN1 CCL2 CD2 CD36 CD40LG CD68 CD7 CD74 CDC20 CDH1 CDK8 CDKN1A CDKN1B CDKN2A CEBPA CEBPB CEL CES1 CES3 CFTR CGA CGB3 CGB5 COL18A1 COMMD1
COMT CP CPB1 CPT1B CR2 CRISP3 CRP CSH1 CST3 CSTF2 CTBP1 CTNNB1 CTNNBIP1 CTSD CTSH CXCL12 CXCL8 CXCR4 CYBA CYP2D6 DAO DEFB4A DERL1 DFFB DHFR
DIAPH3 DIO1 DIO2 DLEC1 DLGAP5 DMC1 DPP4 DSG3 DSP E2F1 ECM1 EDN1 EGFR EGLN2 EIF2AK2 EIF3A ELANE ELAVL1 ELAVL4 ELN ENGASE EPS8 ERBB2 ERBB3 ERCC1
ERCC2 ERCC6L ERG ESR1 ESR2 ETF1 ETFA F2 F3 F8 FABP1 FABP4 FAF1 FARS2 FAS FASN FCER1A FCER2 FCGR2A FCGRT FFAR1 FFAR2 FFAR3 FFAR4 FGA
FGF1 FGF21 FGF23 FLT1 FLT3 FMR1 FNDC5 FOLH1 FOXE1 FOXP3 GAD1 GAD2 GAL GC GCK GCKR GGCX GH1 GHR GHRL GIP GJA1 GPR132 GRIK2 GSK3B
GSTA1 GSTP1 GZMM HADHA HCAR1 HCAR2 HCAR3 HCK HIF1A HIP1 HIP1R HK2 HLA-B HLA-DQB1 HLA-G HMOX1 HMOX2 HOXB13 HP HPCA HSPA4 HSPA5 HTR1A HTR2C HTT
IBSP IFNL4 IGF1 IGF1R IGF2 IGFALS IGFBP1 IGFBP2 IGFBP3 IGK IGKC IGL IKBKG IL15 IL18 IL18BP IL2 IL23A IL2RG IL33 IL6 INS INSR ISCU ITGA5
ITGAL ITGB1 ITGB3 ITPKA JAK2 JUND KCNH2 KCNJ11 KCNN4 KCNQ2 KDR KHDRBS3 KIF5B KIFC3 KIR2DS5 KIR3DL2 KISS1 KLF1 KLK2 KLK3 KLRK1 KMT2A KNG1 KRAS LANCL1
LCN2 LDLR LEP LEPQTL1 LEPR LGALS3 LILRA3 LIPG LIPT1 LMNA LPAR1 LPCAT3 LPL LRP6 LRRK2 MAGT1 MAP4 MAPK1 MAPK10 MAPK14 MAPK3 MAPK6 MAPK8 MAPT MASP1
MBL2 MBOAT7 MCHR2 MDC1 MDM2 MED18 MEN1 MGMT MGP MIF MIR193A MIR21 MIR210 MIR34B MKI67 MLH1 MLLT10 MMP2 MMP9 MOGS MPG MPL MPO MRE11 MRPS18B
MS4A1 MSRA MSRB1 MT-ND6 MTA1 MTNR1A MUC1 MYBBP1A MYH6 MYH7 MYO7A NCOA1 NEDD8 NELFE NF1 NFKB1 NOS2 NOS3 NPAS2 NPPB NR0B2 NR1D1 NR1H2 NR1H4 NR5A2
NTRK1 NUPR1 OGA OGG1 OGT ORM1 OTUB1 OTULIN PAK1 PAPPA PARN PARP1 PCA3 PCNA PCP4 PCSK9 PDP1 PEA15 PEBP1 PGF PIGR PIK3CA PIK3R1 PIN1 PINK1
PIWIL1 PJA1 PLA2G10 PLA2G1B PLA2G5 PLA2G6 PLAUR PLCB2 PLEKHA3 PLEKHB2 PLIN2 PLIN3 PNLIPRP2 PNPLA3 PNPLA4 POLB POLH POLI POMC PON1 PON2 PPARG PPFIA1 PPIH PPP1R1B
PPP2CA PRDX3 PRF1 PRG3 PRKACA PRKDC PRKRA PROC PROCR PROS1 PRPF3 PSCA PSMB1 PTEN PTGIR PTGS2 PTPN12 QPCT QTRT1 QTRT2 RAD52 RAET1E RAF1 RALB RASSF1
RB1 RBP4 RNF123 RRM1 RRM2 RXRA SAA1 SAA2 SAMSN1 SCARB1 SCARB2 SCN5A SELENOP SEPTIN9 SERPINA10 SERPINA6 SERPINE1 SERPINF2 SFRP1 SFRP2 SFTPA1 SHBG SIRT6 SLC16A2 SLC22A5
SLC2A4 SLC30A4 SLC5A1 SLC6A4 SMAD1 SMAD2 SMAD3 SMAD4 SMUG1 SNCA SNCB SNCG SNU13 SOAT1 SOD1 SOD2 SOD3 SREBF1 SRY STAR STARD4 STARD5 STAT3 STAT5A STAT5B
STC1 SULT2B1 TAPBP TARBP2 TCF7L2 TDP1 TF TFPI TFRC TG TGFB1 TGM2 TH THPO THRA TIMP1 TKTL1 TMPRSS6 TNF TNFAIP6 TNFRSF11B TNFRSF6B TNFSF11 TNFSF13B TNNT2
TOP1 TOP2A TP53 TP63 TPO TRPM2 TSN TUBB3 TUSC3 TYMS UBA1 UBASH3A UBB UBE2D3 UBE4B UBQLN1 UBXN7 UCHL1 UCP1 UCP2 UCP3 UGT1A1 UHRF1 UNG USP25
USP7 VCAN VEGFA VPREB3 WDR5 WFDC2 WNT1 WT1 WWC1 WWOX XDH XIAP XRCC1 XRCC5 XRN2 YWHAG
